Dickeya dadantii 3937: curated Gene Ontology annotations
Source: UniProt-GOA
Evidence codes: EXP inferred from experiment; IDA direct assay; IGI genetic interaction; IMP mutant phenotype; IPI physical interaction; ISS sequence or structural similarity

L-tryptophan biosynthetic process (biological process, GO:0000162)
- iaaH (Amidase domain-containing protein): involved in, IGI with UniProtKB:E0SI85 PMID:17189441
- iaaM (Tryptophan 2-monooxygenase): involved in, IMP PMID:17189441

achromobactin biosynthetic process (biological process, GO:0042861)
- acsB (HpcH/HpaI aldolase/citrate lyase domain-containing protein): involved in, IGI with UniProtKB:E0SIE8, UniProtKB:E0SIE9, UniProtKB:E0SIF0, UniProtKB:E0SIF1 PMID:15612933
- acr (TonB-dependent receptor): involved in, IGI with UniProtKB:E0SIE8, UniProtKB:E0SIF0, UniProtKB:E0SIF1, UniProtKB:E0SIF2 PMID:15612933
- yhcA (Major facilitator superfamily (MFS) profile domain-containing protein): involved in, IGI with UniProtKB:E0SIE8, UniProtKB:E0SIE9, UniProtKB:E0SIF0, UniProtKB:E0SIF1 PMID:15612933
- acsD (Putative AcsD): involved in, IGI with UniProtKB:E0SIE8, UniProtKB:E0SIE9, UniProtKB:E0SIF1, UniProtKB:E0SIF2 PMID:15612933
- acsE (Diaminopimelate decarboxylase): involved in, IGI with UniProtKB:E0SIE8, UniProtKB:E0SIE9, UniProtKB:E0SIF0, UniProtKB:E0SIF2 PMID:15612933
- acsC (Achromobactin siderophore NIS synthase): involved in, IGI with UniProtKB:E0SIE8, UniProtKB:E0SIE9, UniProtKB:E0SIF0, UniProtKB:E0SIF1 PMID:15612933
- acsF (4-aminobutyrate aminotransferase): involved in, IGI with UniProtKB:E0SIE9, UniProtKB:E0SIF0, UniProtKB:E0SIF1, UniProtKB:E0SIF2 PMID:15612933
- acsA (Achromobactin siderophore NIS synthase): involved in, IGI with UniProtKB:E0SIE8, UniProtKB:E0SIE9, UniProtKB:E0SIF0, UniProtKB:E0SIF1 PMID:15612933

achromobactin transport (biological process, GO:0042935)
- cbrB (Achromobactin transport system permease protein CbrB): involved in, IMP PMID:8596459
- cbrA (Achromobactin-binding periplasmic protein): involved in, IMP PMID:8596459
- cbrD (Achromobactin transport ATP-binding protein CbrD): involved in, IMP PMID:8596459
- cbrC (Achromobactin transport system permease protein CbrC): involved in, IMP PMID:8596459

acquisition of nutrients from host (biological process, GO:0044002)
- pehX (Fibronectin type-III domain-containing protein): involved in, IDA PMID:10564505
- pehW (Fibronectin type-III domain-containing protein): involved in, IDA PMID:10564505
- pehV (Exo-poly-alpha-D-galacturonosidase): involved in, IDA PMID:10564505

biological process involved in interaction with host (biological process, GO:0051701)
- ybiT (Probable ATP-binding protein YbiT): involved in, IMP PMID:11916677

chemotaxis (biological process, GO:0006935)
- togM (ABC transmembrane type-1 domain-containing protein): involved in, IMP PMID:11555291

chrysobactin biosynthetic process (biological process, GO:0042858)
- cbrB: involved in, IMP PMID:1508046
- cbsB (isochorismatase): involved in, IGI with UniProtKB:E0SLE3, UniProtKB:E0SLE4, UniProtKB:E0SLE6 PMID:1657869
- cbrA: involved in, IMP PMID:1508046
- cbsE (2,3-dihydroxybenzoate-AMP ligase, chrysobactin biosynthesis): involved in, IGI with UniProtKB:E0SLE3, UniProtKB:E0SLE5, UniProtKB:E0SLE6 PMID:1657869
- cbsC (isochorismate synthase): involved in, IGI with UniProtKB:E0SLE4, UniProtKB:E0SLE5, UniProtKB:E0SLE6 PMID:1657869
- cbsA (2,3-dihydro-2,3-dihydroxybenzoate dehydrogenase): involved in, IGI with UniProtKB:E0SLE3, UniProtKB:E0SLE4, UniProtKB:E0SLE5 PMID:1657869

chrysobactin catabolic process (biological process, GO:0042859)
- fes (Iron(III) enterobactin esterase): involved in, IMP PMID:11694506

effector-mediated suppression of host innate immune response (biological process, GO:0140403)
- sapA (Solute-binding protein family 5 domain-containing protein): involved in, IGI with UniProtKB:E0SFZ6, UniProtKB:E0SFZ7, UniProtKB:E0SFZ8, UniProtKB:E0SFZ9 PMID:9634580
- sapF (ABC transporter domain-containing protein): involved in, IGI with UniProtKB:E0SFZ5, UniProtKB:E0SFZ6, UniProtKB:E0SFZ7, UniProtKB:E0SFZ8 PMID:9634580
- sapB (ABC transmembrane type-1 domain-containing protein): involved in, IGI with UniProtKB:E0SFZ5, UniProtKB:E0SFZ7, UniProtKB:E0SFZ8, UniProtKB:E0SFZ9 PMID:9634580
- sapD (ABC transporter domain-containing protein): involved in, IGI with UniProtKB:E0SFZ5, UniProtKB:E0SFZ6, UniProtKB:E0SFZ7, UniProtKB:E0SFZ9 PMID:9634580
- sapC (ABC transmembrane type-1 domain-containing protein): involved in, IGI with UniProtKB:E0SFZ5, UniProtKB:E0SFZ6, UniProtKB:E0SFZ8, UniProtKB:E0SFZ9 PMID:9634580

negative regulation of DNA-templated transcription (biological process, GO:0045892)
- kdgR (HTH-type transcriptional regulator KdgR): involved in, IDA PMID:1840643
- ompR (DNA-binding dual transcriptional regulator OmpR): involved in, IMP PMID:17573480
- slyA (Transcriptional regulator SlyA): involved in, IMP PMID:22267675

pectin catabolic process (biological process, GO:0045490)
- pelW (Pectate disaccharide-lyase): involved in, IDA PMID:10383957
- pelI (Pectate lyase): involved in, IDA PMID:9393696
- pehX: involved in, IDA PMID:10049400
- pelX (Exopolygalacturonate lyase PelX): involved in, IDA PMID:10049400
- ogl (Oligogalacturonate lyase): involved in, IDA PMID:10383957
- pelZ (Pectate lyase): involved in, IDA PMID:9602123
- paeX (BD-FAE-like domain-containing protein): involved in, IDA PMID:12730169

pectin metabolic process (biological process, GO:0045488)
- kdgM (Oligogalacturonate-specific porin KdgM): involved in, IMP PMID:17573480
- pemB (Pectinesterase B): involved in, IDA PMID:8830237
- kdgN (Oligogalacturonate specific porin): involved in, IMP PMID:17573480

peptide antibiotic catabolic process (biological process, GO:0030652)
- sapA: involved in, IGI with UniProtKB:E0SFZ6, UniProtKB:E0SFZ7, UniProtKB:E0SFZ8, UniProtKB:E0SFZ9 PMID:9634580
- sapF: involved in, IGI with UniProtKB:E0SFZ5, UniProtKB:E0SFZ6, UniProtKB:E0SFZ7, UniProtKB:E0SFZ8 PMID:9634580
- sapB: involved in, IGI with UniProtKB:E0SFZ5, UniProtKB:E0SFZ7, UniProtKB:E0SFZ8, UniProtKB:E0SFZ9 PMID:9634580
- sapD: involved in, IGI with UniProtKB:E0SFZ5, UniProtKB:E0SFZ6, UniProtKB:E0SFZ7, UniProtKB:E0SFZ9 PMID:9634580
- sapC: involved in, IGI with UniProtKB:E0SFZ5, UniProtKB:E0SFZ6, UniProtKB:E0SFZ8, UniProtKB:E0SFZ9 PMID:9634580

phosphorylation (biological process, GO:0016310)
- kdgK (2-dehydro-3-deoxygluconokinase): involved in, IDA PMID:8157608

positive regulation of DNA-templated transcription (biological process, GO:0045893)
- rhaS (HTH-type transcriptional activator RhaS): involved in, IMP PMID:14982630
- ompR: involved in, IMP PMID:17573480
- slyA: involved in, EXP PMID:19542281

protein catabolic process (biological process, GO:0030163)
- prtA (serralysin): involved in, IDA PMID:2822661
- prtC (serralysin): involved in, IDA PMID:2822661
- prtB (serralysin): involved in, IDA PMID:2822661

protein processing (biological process, GO:0016485)
- outG (Type II secretion system core protein G): involved in, IMP PMID:8861215
- outC (Type II secretion system protein C): involved in, IMP PMID:8861215
- outM (Type II secretion system protein M): involved in, IMP PMID:8861215
- outD (Secretin OutD): involved in, IMP PMID:8861215
- outL (Type II secretion system protein L): involved in, IMP PMID:8861215
- outJ (Type II secretion system protein J): involved in, IMP PMID:8861215
- outI (Type II secretion system protein I): involved in, IMP PMID:8861215
- outS (Pilotin OutS): involved in, IDA PMID:9846757; involved in, IMP PMID:8861215
- outH (Type II secretion system protein H): involved in, IMP PMID:8861215
- outB (General secretion pathway protein B): involved in, IGI with UniProtKB:Q01567 PMID:8861215; involved in, IMP PMID:10746767
- outK (Type II secretion system protein K): involved in, IMP PMID:8861215
- outE (Type II secretion system protein E): involved in, IMP PMID:8861215
- outF (Type II secretion system protein F): involved in, IMP PMID:8861215

protein secretion (biological process, GO:0009306)
- prtF (Outer membrane exporter of proteases): involved in, IMP PMID:2184029
- prtE (Membrane fusion protein (MFP) family protein): involved in, IMP PMID:2184029
- prtD (Alkaline protease secretion ATP-binding protein aprD): involved in, IMP PMID:2184029

protein secretion by the type III secretion system (biological process, GO:0030254)
- hrcC (Type 3 secretion system secretin): involved in, IMP PMID:9612954

regulation of DNA-templated transcription (biological process, GO:0006355)
- pecS (HTH-type transcriptional regulator PecS): involved in, IMP PMID:18790868

response to rhamnose (biological process, GO:0032149)
- rhaS: involved in, IMP PMID:14982630

single-species surface biofilm formation (biological process, GO:0090606)
- hrpS (Sigma-54 factor interaction domain-containing protein): involved in, IMP PMID:15629935
- hrpY (DNA-binding response regulator, LuxR family, near polyamine transporter): involved in, IMP PMID:15629935
- hrpX (Type III protein secretion system sensor kinase): involved in, IMP PMID:15629935
- hrpA (Hrp pili protein HrpA): involved in, IMP PMID:15629935
- hrcJ (Lipoprotein): involved in, IMP PMID:15629935
- hrpL (RNA polymerase sigma-54 factor rpoN): involved in, IMP PMID:15629935

symbiont entry into host (biological process, GO:0044409)
- paeY (SGNH hydrolase-type esterase domain-containing protein): involved in, IMP PMID:9218776

symbiont-mediated disruption of host cell wall (biological process, GO:0052009)
- pelL (Pectate lyase L): involved in, IDA PMID:8577252

2-dehydro-3-deoxy-phosphogluconate aldolase activity (molecular function, GO:0008675)
- eda (2-dehydro-3-deoxy-phosphogluconate aldolase): enables, ISS

2-dehydro-3-deoxygluconokinase activity (molecular function, GO:0008673)
- kdgK: enables, IDA PMID:8157608

ABC-type oligogalacturonide transporter activity (molecular function, GO:0033154)
- togA (ABC transporter domain-containing protein): enables, IGI with UniProtKB:E0SDC6, UniProtKB:E0SDC7, UniProtKB:E0SDC9 PMID:11555291
- togN (ABC transmembrane type-1 domain-containing protein): enables, IGI with UniProtKB:E0SDC6, UniProtKB:E0SDC8, UniProtKB:E0SDC9 PMID:11555291
- togB (Predicted rhamnose oligosaccharide ABC transport system, substrate-binding component): enables, IGI with UniProtKB:E0SDC6, UniProtKB:E0SDC7, UniProtKB:E0SDC8 PMID:11555291
- togM: enables, IGI with UniProtKB:E0SDC7, UniProtKB:E0SDC8, UniProtKB:E0SDC9 PMID:11555291

ATP binding (molecular function, GO:0005524)
- kdgK: enables, ISS

ATP hydrolysis activity (molecular function, GO:0016887)
- prtD: enables, IDA PMID:8132636

DNA nuclease activity (molecular function, GO:0004536)
- cdiA (Deoxyribonuclease CdiA): enables, IDA PMID:21085179

DNA-binding transcription activator activity, RNA polymerase II-specific (molecular function, GO:0001228)
- rhaS: enables, IMP PMID:14982630
- ompR: enables, IMP PMID:17573480

acetylesterase activity (molecular function, GO:0008126)
- paeY: enables, IDA PMID:9218776
- paeX: enables, IDA PMID:12730169

carbon-oxygen lyase activity, acting on polysaccharides (molecular function, GO:0016837)
- pelW: enables, IDA PMID:10383957

cis-regulatory region sequence-specific DNA binding (molecular function, GO:0000987)
- crp (Catabolite activator protein): enables, IDA (has input UniProtKB:E0SKR4) PMID:10564505
- kdgR: enables, IDA (has input UniProtKB:E0SKR2; has input UniProtKB:E0SKR3; has input UniProtKB:E0SKR4) PMID:10564505
- pecS: enables, IDA (has input UniProtKB:E0SKR2; has input UniProtKB:E0SKR3; has input UniProtKB:E0SKR4) PMID:10564505

endo-1,4-beta-xylanase activity (molecular function, GO:0031176)
- xynA (Xylanase): enables, IDA PMID:8810080

identical protein binding (molecular function, GO:0042802)
- Dda3937_00520 (Neurotransmitter-gated ion-channel ligand-binding domain-containing protein): enables, IPI with UniProtKB:E0SJQ4 PMID:22474383; enables, IPI with UniProtKB:E0SJQ4 PMID:26943937

metallopeptidase activity (molecular function, GO:0008237)
- prtG (serralysin): enables, IDA PMID:8132636

nucleotide binding (molecular function, GO:0000166)
- kdgK: enables, ISS

oligogalacturonide lyase activity (molecular function, GO:0047487)
- ogl: enables, IDA PMID:10383957

pectate lyase activity (molecular function, GO:0030570)
- pelL: enables, IDA PMID:8577252; enables, IDA PMID:10368144
- pelI: enables, IDA PMID:9393696
- pehX: enables, IDA PMID:10049400
- pelX: enables, IDA PMID:10049400
- pelA (Pectate lyase A): enables, EXP PMID:1593262
- pelZ: enables, IDA PMID:9602123

pectinesterase activity (molecular function, GO:0030599)
- pemA (Pectinesterase A): enables, EXP PMID:17717531; enables, IDA PMID:8370537
- pemB: enables, IDA PMID:8830237

peptidase activity (molecular function, GO:0008233)
- prtA: enables, IDA PMID:2822661
- fes: enables, IMP PMID:11694506
- prtC: enables, IDA PMID:2822661
- prtB: enables, IDA PMID:2822661

peptidase inhibitor activity (molecular function, GO:0030414)
- inh (Alkaline proteinase inhibitor/ Outer membrane lipoprotein Omp19 domain-containing protein): enables, IDA PMID:2654540

polygalacturonase activity (molecular function, GO:0004650)
- pehN (Exo-poly-alpha-D-galacturonosidase): enables, IDA PMID:11976295
- pehX: enables, IDA PMID:10564505
- pehW: enables, IDA PMID:10564505
- pehV: enables, IDA PMID:10564505

protein binding (molecular function, GO:0005515)
- sufS (Cysteine desulfurase): enables, IPI with UniProtKB:Q9EXP1 PMID:12876288
- sufE (Cysteine desulfuration protein SufE): enables, IPI with UniProtKB:Q9EXP2 PMID:12876288

protein-exporting ATPase activity (molecular function, GO:0008564)
- outE: enables, ISS

voltage-gated monoatomic ion channel activity (molecular function, GO:0005244)
- kdgM: enables, IMP PMID:11773048
- kdgN: enables, IDA PMID:17573480

cell outer membrane (cellular component, GO:0009279)
- kdgM: part of, IMP PMID:11773048
- prtF: part of, IDA PMID:2184029
- outD: located in, ISS
- outS: part of, IDA PMID:9846757
- pemB: part of, IDA PMID:8830237

cytoplasm (cellular component, GO:0005737)
- eda: located in, ISS
- fes: located in, ISS
- pelW: part of, IDA PMID:10383957
- rhiN (Rhamnogalacturonides degradation protein RhiN): part of, IDA PMID:14982630

extracellular region (cellular component, GO:0005576)
- xynA: part of, IDA PMID:8810080
- prtA: part of, IDA PMID:2822661
- pemA: part of, IDA PMID:8370537
- prtC: part of, IDA PMID:2822661
- prtG: part of, IDA PMID:8132636
- hrpN (Harpin hrpN): part of, IDA PMID:16513758
- prtB: part of, IDA PMID:2822661
- pelA: located in, EXP PMID:1593262
- pelZ: part of, IDA PMID:9602123

host cell cytoplasm (cellular component, GO:0030430)
- cdiA: located in, IDA PMID:23469034

periplasmic space (cellular component, GO:0042597)
- inh: part of, IDA PMID:2654540
- pelI: part of, IDA PMID:9393696
- pehX: part of, IDA PMID:10049400
- pelX: part of, IDA PMID:10049400
- ousX (Glycine betaine-binding periplasmic protein OusX): located in, EXP PMID:16000740
- pehW: part of, IDA PMID:10564505
- pehV: part of, IDA PMID:10564505
- paeX: part of, IDA PMID:12730169

plasma membrane (cellular component, GO:0005886)
- prtE: part of, IDA PMID:2184029
- ousA (Glycine betaine/proline/ectoine/pipecolic acid transporter OusA): located in, EXP PMID:8550465
- ousV (Glycine betaine/choline transport system ATP-binding protein OusV): located in, ISS
- pecM (Protein PecM): part of, IDA PMID:11321588
- prtD: part of, IDA PMID:8132636
- outE: located in, ISS
- ousW (Glycine betaine/choline transport system permease protein OusW): located in, ISS
